Gene list: TG(20:3n6/14:1(9Z)/22:6(4Z,7Z,10Z,13Z,16Z,19Z))
Species: Homo sapiens
Database: Harmonizome dataset HMDB Metabolites of Enzymes
Link: http://www.hmdb.ca/metabolites/HMDB53747
Set type: metabolite
Association: protein-metabolite associations by manual literature curation
Measurement: association by literature curation

Genes (34):
CPT1A, APOA1, CETP, CPT2, PNLIPRP2, CES1, MGLL, APOE, APOB, SLC27A1, DGAT1, PLB1, APOA4, MOGAT2, LIPE, PNPLA3, PNLIP, PNLIPRP1, MOGAT3, LIPA, CPT1B, APOA5, PNPLA4, DGAT2, CEL,
LPL, MOGAT1, LIPG, CD36, APOC3, MTTP, LIPF, LIPC, P4HB
